# AIRE (autoimmune regulator)

Organism: Homo sapiens
Source: ChEA3 tissue library, muscle
Content: genes co-expressed with the factor in samples of this tissue

Co-expressed genes (300):
TTC24, DCLK1, MYBPH, RASSF4, F13A1, MYMK, ADGRG5, SHF, AQP3, IGSF23, CH507-9B2.2, RPTN, SOHLH2, PRUNE2, ADAMTS7P3, PLEKHG5, KRT80, CORO7, PACSIN1, FMNL1, VASH2, RSPH1, CEACAM16, DMBT1, ST8SIA2,
TAS1R1, ZBTB7C, HES6, BCAS1, MRAS, ITGA7, ASH2LP1, IFFO1, PKP1, PIPOX, AIF1L, C6orf15, MYOG, FOLR1, ABLIM3, MEGF10, HEYL, FLVCR2, ELAVL2, AZIN2, RAB15, KIF5B, EXOG, AC010878.3, MAP1A,
SEMA4C, MFSD2A, RASGRF1, CDK18, ADGRA1, MMP11, GPR153, TAMALIN, IGFL1P1, INPPL1, CLIC4, NCAM1, CHRNG, TNFRSF25, ARNT2, NES, MAL, CHIT1, CTD-2195M15.1, GAGE12F, GAGE12G, TUBB6, GJD4, L1CAM, LFNG,
PNPLA3, CH507-42P11.2, THSD1, GRAMD2B, EIF2AP4, CHRNA1, EGLN3, KLF5, WFDC10B, MAP3K7CL, TUBA1A, MOB1B, PURB, SETD7, CDK5R1, TMEM169, FADS3, JPT1, SPATS2L, PPM1E, RAPGEF1, CHRD, FCHSD2, GOLGA8B, HTR3E,
CCNY, PGBD5, RP11-386I14.3, GPC2, KCNA10, CYRIA, ENO1P2, AQP5, LMO7, ITGA6, DLL1, EXOC3L4, UTS2R, TTC9, KCNQ4, JAM2, ADGRG1, SYT6, KCNH3, ZNF668, TRMT112P5, DOK3, S100A4, C1QL4, SYTL2,
WWTR1, PLIN3, MTSS2, CCDC54, LCE3A, GDPD5, CH507-9B2.1, ADAMTS14, STYK1, OLFML2A, PLEKHG7, RTN4, CH507-42P11.8, IGFBPL1, GABRR1, CABP7, MYCL, ANKRD10, VDR, ADORA1, GPSM2, AC006130.4, IL6RP1, SHD, LZTS1,
PSD2, TLR12P, DOK7, CLSTN2, RMDN2, CASS4, AHRR, WFDC13, GNAT1, RAPSN, FAM178B, FDPS, TMEM72, CSDC2, CD82, CSGALNACT2, CTDSPL, CXCL13, LCNL1, ARL4D, SERINC2, SNAPC5P1, PAX8, RP3-468K18.7, DDX39AP1,
PRR5, BCL2L11, NCKAP5L, PRKX, IGLVI-63, CYB5B, S100A16, CDH15, RPS20P33, SLC44A3, LRRN1, CASP3, REEP1, C1orf216, RP1-20N18.10, KB-288A10.17, TMT1B, USP17L1, SHISA2, MICAL1, PLXNA1, LDLRAD3, GNAZ, CXXC5, PEA15,
IGSF22, MAPRE3, PPIAL4C, PLAAT5, KIAA1549, SERPINB12, RUNX1, MACF1, KCNH1, VAMP5, CCDC169-SOHLH2, TRAF4, IGKV1D-22, HHAT, ICOSLG, CNPY1, OLFML2B, C10orf55, CHRM4, IL32, LIMS1, PALLD, CHST15, CLLU1-AS1, RGMB,
CTNNA1, SLC17A2, PPME1, VPS37B, C6orf118, MAP3K7, LSP1, CALM1, VAMP1, DDX5, SCN8A, CDH13, RP11-160C18.4, NDP, PXN, CARD10, HSPA12A, PPP1R14B, AP000349.1, AP000349.2, ARHGEF2, RP1-186E20.1, MAMDC2, KPRP, HIVEP3,
ATAT1, NDUFAF4P3, CDK2AP1, MAPK15, WDFY2, PLAU, SPACA3, IGKV1OR2-108, CABP4, PPM1F, AC079448.1, C12orf42, DDTP1, CMKLR1, CACNA1E, RP11-710E1.1, PHLDA3, TBATA, FAM90A20, BACE2, COL5A3, DRP2, RASA1, MTATP6P20, PREPL,
SORT1, RP11-644F5.10, RP11-513O17.1, SYT8, RBP1, PDE2A, SH2D7, BIN3, SRP68P3, DNALI1, MPRIP, SNTB1, MYL6B, RNF11, PVR, PTK6, WDR5, PRDX6, BOK, CUZD1, AL078584.1, TSPAN14, IGKV2D-24, VPS36, WNT10A
